Organism: Homo sapiens
Source: Enrichr library DisGeNET
Set type: genes associated with a disease
Resource: https://www.disgenet.org

Genes (20):
C1R, CDH11, COL3A1, CTSC, DKC1, GJA1, KRT14, LMNA, NOTCH2, PLG, RUNX2, SEC23A, SH3PXD2B, SQSTM1, TERC, TERT, TINF2, TNFRSF11A, TNFRSF11B, ZMPSTE24

Gene set: Early tooth exfoliation
